response to meiotic DNA replication checkpoint signaling
Schizosaccharomyces pombe, Gene Ontology annotations

A process that occurs in response to signals generated as a result of meiotic DNA replication checkpoint signaling.

Identifier: GO:0072441
Synonyms: meiotic DNA replication checkpoint effector process; response to signal involved in meiotic DNA replication checkpoint
Parent terms: is a response to meiotic cell cycle checkpoint signaling; is a response to DNA replication checkpoint signaling
Aspect: biological process
Evidence codes: EXP inferred from experiment

Genes annotated directly (1):
- cdc2 (cyclin-dependent protein kinase Cdk1/Cdc2): involved in, EXP PMID:10521402
